# HP_MOBITZ_I_ATRIOVENTRICULAR_BLOCK

Organism: Homo sapiens
Source: MSigDB 2026.2.Hs, Human Phenotype Ontology

Mobitz I atrioventricular block. Progressive PR interval prolongation with the subsequent occurrence of a single nonconducted P wave that results in a pause. The pause that follows the nonconducted impulse is less than fully compensatory (less than the sum of two normal sinus intervals). [HPO_CONTRIBUTOR:DDD_dbrown, https://orcid.org/0000-0002-0736-9199]

Members (5):
NPPA, NKX2-5, SCN5A, WSB2, POPDC2

Exact source: HP:0011707
